Organism: Mus musculus
Source: Mouse Genome Informatics, Mammalian Phenotype annotations of single-gene genotypes

Genes whose perturbation gives this phenotype (5):
- Ccl2 (C-C motif chemokine ligand 2): Ccl2<tm1Rol>/Ccl2<tm1Rol> PMID:17135576
- Grb10 (growth factor receptor bound protein 10): Grb10<Gt(XC302)Byg>/Grb10<Gt(XC302)Byg> PMID:17620412
- Mstn (myostatin): Mstn<tm1.1Swel>/Mstn<tm1.1Swel> PMID:16219664; Mstn<tm1Sjl>/Mstn<tm1Sjl> PMID:9139826
- Sgca (sarcoglycan, alpha (dystrophin-associated glycoprotein)): Sgca<tm2Kcam>/Sgca<tm2Kcam> PMID:18252746
- Tll2 (tolloid-like 2): Tll2<tm1.1Sjl>/Tll2<tm1.1Sjl> PMID:18286185

Further genes annotated to more specific terms (6):
2310065F04Rik, Dmd, Inhba, Inhbb, Mir92b, Tmem182

Phenotype: increased muscle weight
greater than average muscle weight
Identifier: MP:0003397
Parent terms: is a abnormal muscle weight
Child terms with annotated genes: increased skeletal muscle weight (7)
